# gluconokinase activity

Organism: Candida albicans SC5314
Source: Gene Ontology annotations
Aspect: molecular function
Evidence codes: IBA biological aspect of ancestor

Catalysis of the reaction: D-gluconate + ATP = 6-phospho-D-gluconate + ADP + 2 H+.

Genes annotated directly (1):
- CAALFM_C204340CA (gluconokinase): enables, IBA

Identifier: GO:0046316
Parent terms: is a kinase activity; is a phosphotransferase activity, alcohol group as acceptor
